Transcription factor: UBP1 (upstream binding protein 1)
Species: Homo sapiens
Database: DoRothEA, low-confidence levels D and E
Confidence scale: A (highest, curated) to E (lowest, predicted from motifs or co-expression)

Confidence E, positive mode of regulation (855):
AAGAB, AARSD1, ABCB10, ABCD3, ABRAXAS2, ACER3, ACOT9, ACTL6A, ACTR2, ACTR8, ACVR2A, ADAR, ADAT1, ADNP, ADO, ADSS2, AGO1, AGO3, AGPS, AHCTF1, AHCYL1, AIRIM, AKAP11, AKAP8, AKT1,
AKTIP, ALKBH8, AMMECR1, AMOTL1, ANAPC1, ANGEL2, ANKFY1, ANKIB1, ANKRD17, ANKRD27, ANKRD40, AP1AR, AP1G1, AP3M1, AP4E1, AP5M1, API5, AQR, ARCN1, AREL1, ARMC1, ARMC8, ARMCX5, ARPC5, ARPP19,
ARRDC4, ASAH2, ASB7, ASH1L, ASPH, ASXL2, ATAD1, ATG16L1, ATG5, ATIC, ATP11C, ATP13A3, ATP6V0A2, ATP6V1A, ATP6V1C1, ATR, ATRX, AVL9, BACE1, BAG5, BAZ1B, BCL2L2, BDP1, BIRC6, BLOC1S6,
BLTP3A, BMP2K, BMS1, BNIP2, BORA, BPNT2, BRD3, BRD7, BRWD3, BTAF1, BTBD10, BTBD7, C1orf216, C5orf22, C5orf24, C9orf78, CAND1, CAPRIN1, CASK, CBL, CBX3, CBX5, CCAR1, CCAR2, CCDC6,
CCDC82, CCDC88A, CCNC, CCNJ, CCNT1, CCNT2, CCNYL1, CD47, CDC23, CDC27, CDC40, CDC42SE2, CDC50A, CDK12, CDK13, CDK8, CELF1, CENPL, CEP104, CEP76, CEP83, CEPT1, CFAP97, CHD1, CHD4,
CHD8, CHD9, CHFR, CHM, CHUK, CIAO1, CIP2A, CLINT1, CLIP1, CLOCK, CNOT6, CNOT7, COG2, COG3, COMMD2, COX18, CPEB4, CPSF2, CPSF3, CPSF6, CRCP, CREB1, CRK, CSNK1A1, CSRNP2,
CSTF2, CSTF3, CTCF, CTNNB1, CUL1, CUL4A, CUL5, CYP11A1, CYRIB, DCAF1, DCAF10, DCAF7, DCLRE1B, DCP1A, DCTN5, DCUN1D1, DDHD1, DDHD2, DDX1, DDX18, DDX19A, DDX20, DDX41, DDX42, DDX46,
DDX52, DDX55, DEGS1, DESI2, DFFA, DHX15, DHX29, DHX30, DHX33, DHX36, DHX38, DHX57, DHX9, DICER1, DIS3L, DLG1, DNAJB14, DNAJC10, DNAJC13, DNAJC16, DNAJC2, DNAJC24, DNAJC8, DNM1L, DNMT1,
DPP8, DPY19L1, DPY19L3, DR1, DTD2, DUSP12, DYNC1LI2, DYRK1A, ECPAS, EDEM1, EDRF1, EFCAB14, EFR3A, EI24, EIF2AK2, EIF2AK4, EIF2B1, EIF4E, EIF4ENIF1, EIF4G3, EIF5A2, ELAVL1, EMC1, EML4, ENAH,
ENTPD4, ENTPD7, EOGT, ERAP1, ERCC6L2, ERVK3-1, ETV6, EVI5, EWSR1, EXOC5, EXOG, EXOSC6, FAM13B, FAM199X, FAM204A, FAM20B, FAM3C, FAM91A1, FAR1, FAR2, FASTKD2, FBXO11, FBXO22, FBXO30, FBXO38,
FBXO9, FBXW11, FBXW2, FHIP2A, FKBP14, FKTN, FLVCR1, FOXJ3, FRG1, FRS2, FTSJ1, FUBP1, FUBP3, FUCA2, G2E3, G3BP1, GALNT1, GAPVD1, GEN1, GFM1, GIGYF2, GIT2, GK5, GLMN, GLRX3,
GLS, GLYR1, GMFB, GMPS, GNAQ, GNB1, GNPDA2, GNPTAB, GOLT1B, GORAB, GPATCH2, GPN2, GPR107, GPR180, GSK3B, GSTCD, GTF2H1, GTF2H2C, GTF3C4, HARS1, HAUS2, HAUS6, HCFC2, HDAC2, HEATR1,
HECTD1, HIPK1, HMGB1, HMGN4, HMGXB4, HNRNPH1, HNRNPK, HNRNPR, HNRNPUL2, HSPA13, HSPA14, IARS1, IBTK, ICE1, IDH3A, IFT54, INO80, INO80D, INSIG2, INTS10, INTS2, IPO8, IPO9, IREB2, ITCH,
ITGB1BP2, ITPRIPL2, IWS1, JADE3, KDM1A, KDM3B, KDM4A, KDM5A, KDSR, KHDRBS1, KHSRP, KIF2A, KIF5B, KLHL18, KLHL20, KLHL42, KPNA1, KPNA3, KPNA6, KRAS, KRR1, LARP1, LARP7, LBR, LEMD3,
LEPROT, LMBR1, LNPEP, LPGAT1, LRP6, LRRC40, LRRC58, LRRC8B, LSG1, LSM14A, LSM8, LTN1, LTV1, LUZP1, M6PR, MACF1, MACROH2A1, MAML1, MAN1A2, MAP2K4, MAP3K2, MAP3K7, MAPK1, MAPK9, MAPKAPK5,
MBD2, MBNL1, MCM3, MCMBP, MCPH1, MDN1, MED1, MED13, MED14, MED4, MEIOC, MEMO1, METTL16, METTL8, MFN1, MGA, MIA3, MIB1, MIER1, MIER3, MIX23, MKRN2, MOB1A, MOSMO, MRPL42,
MSANTD3, MSH6, MSL3, MSTO1, MTDH, MTMR12, MTMR6, MTMR9, MTOR, MTPAP, MTRF1L, MTRR, MTX3, MYCBP, MYSM1, NAA16, NAA25, NAA30, NAA35, NAE1, NAPG, NARS1, NBN, NCBP1, NCBP2,
NDC1, NECAP1, NEMF, NFE2L3, NFYB, NIN, NKTR, NLK, NOC3L, NOL11, NOL9, NOM1, NR2C2, NSMAF, NSUN2, NUDCD2, NUDT21, NUP107, NUP153, NUP155, NUP160, NUP205, NUP50, NUP54, NUP93,
OBI1, OCRL, OPA1, OPN1SW, OTUD6B, PABIR2, PAFAH1B1, PAIP1, PANK3, PAPOLA, PAQR3, PARG, PATL1, PAWR, PAXIP1, PBRM1, PCGF6, PCNX1, PCYT1A, PDE12, PDS5A, PDS5B, PDSS1, PGGT1B, PGM3,
PHF12, PHF20L1, PHTF1, PIAS2, PICALM, PIGX, PIK3C3, PIK3R4, PIKFYVE, PKP4, PLRG1, PNPT1, POFUT1, POGLUT1, POLA1, POLR1F, POLR2B, POLR3A, POLR3F, POM121, POM121C, PPAT, PPHLN1, PPP1R8, PPP2R5E,
PPP4R1, PPP4R3A, PPP4R3B, PRDM4, PRKAA1, PRKAR2A, PRKCI, PRKDC, PRMT3, PRORP, PROSER1, PRP4K, PRPF38B, PRPF40A, PRRC1, PSMA3, PSMA4, PSMA6, PSMC6, PSMD1, PSMD11, PSMD12, PSMD5, PSMD6, PSME4,
PTDSS1, PTPN11, PTPN4, PUM1, PUM2, PURA, PURB, PWP1, PWWP2A, QRICH1, QSER1, QTRT2, R3HDM1, RAB11FIP2, RAB12, RAB22A, RAB3GAP2, RABEP1, RABGGTB, RABL3, RAD1, RAD50, RAD54L2, RAF1, RALGAPB,
RAP2A, RARS1, RARS2, RBAK, RBBP4, RBM12, RBM17, RBM25, RBM26, RBM27, RBM28, RBSN, RC3H2, RDH11, RECQL, RELCH, REV3L, RFX5, RFX7, RHBDD1, RIC1, RIC8B, RIF1, RINT1, RIPK1,
RMP64, RNASEH1, RNF111, RNF14, RNF145, RNF34, RNGTT, RNMT, RO60, ROCK1, ROCK2, RPAP3, RPGRIP1L, RPP14, RPRD1A, RPRD1B, RPS6KA3, RPS6KC1, RRP15, RRP1B, RSPRY1, RTF1, RWDD4, RYK, SACM1L,
SACS, SAR1A, SBNO1, SCAF11, SCAF4, SCAF8, SCFD1, SCO1, SCYL2, SDAD1, SEC23A, SEC23IP, SEC24B, SEC61A2, SEC63, SEL1L, SELENOI, SENP1, SENP5, SENP6, SEPHS1, SEPTIN2, SEPTIN7, SET, SETD2,
SETD3, SETD6, SETD7, SETX, SF3A3, SFPQ, SFT2D2, SGMS1, SGTB, SH3GLB1, SHLD2, SHOC2, SIKE1, SKIC3, SKIC8, SLC11A2, SLC25A16, SLC25A24, SLC25A32, SLC25A46, SLC30A6, SLC33A1, SLC35B4, SLC37A3, SLC71A2,
SLC9A6, SLTM, SMAD4, SMARCAD1, SMARCC1, SMARCD1, SMARCE1, SMC5, SNRNP40, SNX1, SNX14, SOCS4, SP3, SPDL1, SPG21, SPRTN, SREK1, SRPK1, SRRD, SRRM1, SRSF10, SRSF2, SS18, SSB, SSH1,
STAT1, STK4, STT3B, STX6, STXBP3, STYX, SUCO, SUDS3, SUGP2, SUPT16H, SUPV3L1, SURF6, SUV39H2, SUZ12, SYNCRIP, SYNJ1, TADA1, TAF1, TAF2, TAF5L, TAOK1, TARDBP, TASOR2, TBCCD1, TBCEL,
TBK1, TBL1XR1, TBP, TCERG1, TCOF1, TERF2, TEX10, TGFBR1, TGFBRAP1, TGOLN2, THAP12, THOC2, THRAP3, THUMPD3, TIMM23B, TIPRL, TLK2, TMCO1, TMED7, TMED8, TMEM167A, TMEM181, TMEM184C, TMEM248, TMEM267,
TMEM33, TMEM43, TMEM64, TMEM87B, TMTC4, TMX1, TMX3, TNKS, TNKS2, TNPO1, TNPO2, TOMM70, TOP1, TOP2B, TOPBP1, TOR1A, TPMT, TPP2, TRAPPC10, TRAPPC11, TRAPPC13, TRAPPC6B, TRAPPC8, TRDMT1, TRIM33,
TRIM37, TRIM44, TRIO, TRIP12, TRIT1, TRMT61B, TRNT1, TRPM7, TSEN15, TSN, TTC13, TUBGCP3, TUBGCP5, TYW3, TYW5, U2SURP, UBA3, UBA5, UBE2G2, UBE2K, UBE3C, UBFD1, UBLCP1, UBR7, UBXN2B,
UBXN4, UEVLD, UFD1, UFM1, UGGT1, UHMK1, UHRF2, URI1, USB1, USP1, USP10, USP12, USP14, USP16, USP24, USP33, USP39, USP42, USP45, USP47, USP7, USP8, UTP15, UTP20, UVRAG,
VKORC1L1, VMA21, VPS13B, VPS36, VPS54, WAPL, WDHD1, WDR20, WDR26, WDR36, WDR7, WDR75, WDR82, WRN, WRNIP1, XPO4, XPO6, XPO7, XPOT, XRCC5, YAF2, YIPF5, YTHDC2, YTHDF1, YWHAB,
YWHAZ, YY1, ZBTB24, ZBTB35, ZBTB40, ZC3H14, ZC3H8, ZCCHC4, ZFP91, ZFR, ZKSCAN8, ZMYM4, ZMYND11, ZNF146, ZNF280C, ZNF326, ZNF37A, ZNF398, ZNF430, ZNF461, ZNF507, ZNF562, ZNF655, ZNF682, ZNF800,
ZNG1A, ZNG1B, ZSCAN29, ZYG11B, ZZZ3
